# O-acyl-L-carnitine transmembrane transport

Organism: Saccharomyces cerevisiae S288C
Source: Gene Ontology annotations
Aspect: biological process
Evidence codes: IEA electronic annotation

The process in which O-acyl-L-carnitine is transported across a membrane.

Genes annotated directly (1):
- CRC1 (carnitine:acyl carnitine antiporter): involved in, IEA

Identifier: GO:1902616
Synonyms: O-acylcarnitine transmembrane transport
Parent terms: is a quaternary ammonium group transport; is a transmembrane transport
